Organism: Homo sapiens
Source: DisGeNET, all sources
Class: Disease or Syndrome

Score 0.3 or more (3):
NOS3, AGT, HP

Score 0.1 to 0.3 (7):
- ACE (angiotensin I converting enzyme)
- TNF (tumor necrosis factor)
- ACE2 (angiotensin converting enzyme 2)
- HMOX1 (heme oxygenase 1)
- TFPI (tissue factor pathway inhibitor)
- MMP9 (matrix metallopeptidase 9)
- VEGFA (vascular endothelial growth factor A)

Score below 0.1, mostly text-mined (176):
REN AGTR1 MMP2 MTHFR TIMP1 IL6 LEP PGF SHBG SELENBP1 ADIPOQ CCHCR1 CRP F2 F5 HSD11B2 NR3C2 PAPPA VCAM1 MIR525 AMH DBP ICAM1 IL10 LEPR
LGALS1 LPL MMP1 MMP7 MPO NOS2 SERPINE1 PTGS2 TIMP2 GLS2 HPGDS ISYNA1 CA13 MIR518B SERPINA3 ACTG1 ACTG2 ADD1 ADM ADRB1 AFM AGTR2 AHSG AKT1 ALOX5
AMBP APOA1 APOC3 B2M BGN CD86 CRH CST3 CYP3A4 CYP3A5 CYP11B2 CYP19A1 CYP21A2 EDN1 EDNRA EDNRB ENG ESR1 FABP4 FCGR1A FCGR1BP FLT1 GIP GJA1 GPI
GSTP1 HIF1A HLA-DQA1 HLA-DQB1 HSD3B1 HSD3B2 HSD11B1 HSPG2 HTR2A IGF1 IGF1R IGF2 IGFBP3 IL2RA CXCL8 INSR IRS1 ISG20 KDR KLK1 LIPC LIPE LPA MTR NPPA
NPPB PDCD1 SERPINA1 PIK3CA PIK3CB PIK3CD PIK3CG PLA2G1B PLA2G2A PLG PON1 PPARA PPARG PPIA HTRA1 PTGDS PTH RENBP ROM1 CCL2 CCL20 SDC1 SLC6A4 SOD1 SRY
STIM1 TGFB3 THRB TNNI3 TPO UCN VDR VEGFC YWHAZ PLA2G6 BCAR3 GCM1 APLN CD163 FHL5 CALCRL RAMP2 VPS26C ATG7 RASSF1 ACKR5 ACOT7 RRS1 CD274 ERVW-1
FOXP3 PGPEP1 CPAP USE1 UBE2Z FSD1 FSD1L PROK1 ERVH48-1 WDR20 HTRA3 PLB1 ACTBL2 ENHO ERVFRD-1 MIR106A MIR126 MIR204 MIR21 MIR210 POTEKP MIR499A POTEM MIR411 FCGR1CP
ERVK3-2

Disease: Pregnancy associated hypertension
UMLS: C0852036
